Organism: Mus musculus (genes given as human orthologs)
Source: Harmonizome dataset MPO Gene-Phenotype Associations
Set type: phenotype
Association: gene-phenotype associations from phenotyping studies of knockout mice
Measurement: association by various assays depending on phenotype

Genes (138):
- HMGA2 (high mobility group AT-hook 2)
- CHST10 (carbohydrate sulfotransferase 10)
- DACT1 (dishevelled binding antagonist of beta catenin 1)
- CHST8 (carbohydrate sulfotransferase 8)
- CFTR (CF transmembrane conductance regulator)
- DHX58 (DExH-box helicase 58)
- LHX9 (LIM homeobox 9)
- LGR4 (leucine rich repeat containing G protein-coupled receptor 4)
- PAX8 (paired box 8)
- WWOX (WW domain containing oxidoreductase)
- SPO11 (SPO11 initiator of meiotic double strand breaks)
- AHR (aryl hydrocarbon receptor)
- TP63 (tumor protein p63)
- TRIM25 (tripartite motif containing 25)
- IL11RA (interleukin 11 receptor subunit alpha)
- CDKN1B (cyclin dependent kinase inhibitor 1B)
- WNT6 (Wnt family member 6)
- LIF (LIF interleukin 6 family cytokine)
- GNRHR (gonadotropin releasing hormone receptor)
- IFNGR1 (interferon gamma receptor 1)
- CALCRL (calcitonin receptor like receptor)
- CYP7B1 (cytochrome P450 family 7 subfamily B member 1)
- PGR (progesterone receptor)
- AFP (alpha fetoprotein)
- PTP4A2 (protein tyrosine phosphatase 4A2)
- EGFR (epidermal growth factor receptor)
- GHR (growth hormone receptor)
- LHX3 (LIM homeobox 3)
- BAX (BCL2 associated X, apoptosis regulator)
- DLG1 (discs large MAGUK scaffold protein 1)
- IL15 (interleukin 15)
- FANCC (FA complementation group C)
- DRD2 (dopamine receptor D2)
- EFEMP1 (EGF-like fibulin extracellular matrix protein 1)
- HOXA11 (homeobox A11)
- LRP2 (LDL receptor related protein 2)
- CSF2 (colony stimulating factor 2)
- IFNG (interferon gamma)
- ELAVL1 (ELAV like RNA binding protein 1)
- CGA (glycoprotein hormones, alpha polypeptide)
- IGF2R (insulin like growth factor 2 receptor)
- UBE3A (ubiquitin protein ligase E3A)
- WNT9B (Wnt family member 9B)
- SH2B1 (SH2B adaptor protein 1)
- SGPL1 (sphingosine-1-phosphate lyase 1)
- HOXA13 (homeobox A13)
- FBN1 (fibrillin 1)
- GPC3 (glypican 3)
- CABLES1 (Cdk5 and Abl enzyme substrate 1)
- WHRN (whirlin)
- OVOL1 (ovo like transcriptional repressor 1)
- IL2RG (interleukin 2 receptor subunit gamma)
- FSHR (follicle stimulating hormone receptor)
- CR1L (complement C3b/C4b receptor 1 like)
- LOXL1 (lysyl oxidase like 1)
- FSHB (follicle stimulating hormone subunit beta)
- CYP19A1 (cytochrome P450 family 19 subfamily A member 1)
- LAMC1 (laminin subunit gamma 1)
- RBMS1 (RNA binding motif single stranded interacting protein 1)
- ATM (ATM serine/threonine kinase)
- SIRT1 (sirtuin 1)
- TIPARP (TCDD inducible poly(ADP-ribose) polymerase)
- FANCL (FA complementation group L)
- ADM (adrenomedullin)
- CYP11B2 (cytochrome P450 family 11 subfamily B member 2)
- NPC1 (NPC intracellular cholesterol transporter 1)
- LHCGR (luteinizing hormone/choriogonadotropin receptor)
- KL (klotho)
- ACVR2A (activin A receptor type 2A)
- LHB (luteinizing hormone subunit beta)
- HCST (hematopoietic cell signal transducer)
- CBS (cystathionine beta-synthase)
- CHD2 (chromodomain helicase DNA binding protein 2)
- EGR1 (early growth response 1)
- CAV1 (caveolin 1)
- CSF1 (colony stimulating factor 1)
- CYP27B1 (cytochrome P450 family 27 subfamily B member 1)
- HOXA10 (homeobox A10)
- PHB2 (prohibitin 2)
- NOS2 (nitric oxide synthase 2)
- NR1H2 (nuclear receptor subfamily 1 group H member 2)
- NR5A2 (nuclear receptor subfamily 5 group A member 2)
- KRAS (KRas proto-oncogene, GTPase)
- LEPR (leptin receptor)
- PAX2 (paired box 2)
- SMCHD1 (structural maintenance of chromosomes flexible hinge domain containing 1)
- PORCN (porcupine O-acyltransferase)
- EMX2 (empty spiracles homeobox 2)
- CDKN1C (cyclin dependent kinase inhibitor 1C)
- ARID5B (AT-rich interaction domain 5B)
- CENPB (centromere protein B)
- ITGB7 (integrin subunit beta 7)
- GNRH1 (gonadotropin releasing hormone 1)
- KISS1R (KISS1 receptor)
- ABCA1 (ATP binding cassette subfamily A member 1)
- STAR (steroidogenic acute regulatory protein)
- TYROBP (transmembrane immune signaling adaptor TYROBP)
- ESR1 (estrogen receptor 1)
- ANTXR2 (ANTXR cell adhesion molecule 2)
- SP4 (Sp4 transcription factor)
- EPHA1 (EPH receptor A1)
- VGF (VGF nerve growth factor inducible)
- CD44 (CD44 molecule (IN blood group))
- MCM8 (minichromosome maintenance 8 homologous recombination repair factor)
- MEOX2 (mesenchyme homeobox 2)
- BRCA1 (BRCA1 DNA repair associated)
- TGFB2 (transforming growth factor beta 2)
- NR2F2 (nuclear receptor subfamily 2 group F member 2)
- CDK2 (cyclin dependent kinase 2)
- COL1A1 (collagen type I alpha 1 chain)
- LZTS2 (leucine zipper tumor suppressor 2)
- KPNA1 (karyopherin subunit alpha 1)
- BMPR1B (bone morphogenetic protein receptor type 1B)
- FZD1 (frizzled class receptor 1)
- AKT1 (AKT serine/threonine kinase 1)
- KISS1 (KiSS-1 metastasis suppressor)
- CACNA2D2 (calcium voltage-gated channel auxiliary subunit alpha2delta 2)
- POSTN (periostin)
- CBL (Cbl proto-oncogene)
- LBR (lamin B receptor)
- APC (APC regulator of Wnt signaling pathway)
- MARK2 (microtubule affinity regulating kinase 2)
- PRKCE (protein kinase C epsilon)
- TIMP1 (TIMP metallopeptidase inhibitor 1)
- ERRFI1 (ERBB receptor feedback inhibitor 1)
- VDR (vitamin D receptor)
- BMAL1 (basic helix-loop-helix ARNT like 1)
- ADAMTS1 (ADAM metallopeptidase with thrombospondin type 1 motif 1)
- NHLH2 (nescient helix-loop-helix 2)
- LHFPL2 (LHFPL tetraspan subfamily member 2)
- ACSL4 (acyl-CoA synthetase long chain family member 4)
- PROKR2 (prokineticin receptor 2)
- NPR2 (natriuretic peptide receptor 2)
- PTEN (phosphatase and tensin homolog)
- LMX1A (LIM homeobox transcription factor 1 alpha)
- WNT7A (Wnt family member 7A)
- CRTC1 (CREB regulated transcription coactivator 1)
- COMT (catechol-O-methyltransferase)

Gene set: abnormal uterus morphology
any structural anomaly of the female muscular organ of gestation in which the developing embryo or fetus is nourished until birth (Mammalian Phenotype Ontology, MP_0001120)
Link: http://www.informatics.jax.org/searches/Phat.cgi?id=MP:0001120
